# ribosomal small subunit assembly

Organism: Danio rerio
Source: ZFIN single-gene phenotypes, by affected structure or process
Aspect: biological process

The aggregation, arrangement and bonding together of constituent RNAs and proteins to form the small ribosomal subunit.

Genes whose perturbation gives this phenotype (2):
- nop10 (NOP10 ribonucleoprotein homolog (yeast)): (disrupted) nop10<hi2578Tg/hi2578Tg> ZDB-PUB-110920-38
- pwp2h (PWP2 small subunit processome component): (disrupted) pwp2h<s450/s450> ZDB-PUB-130308-3

Identifier: GO:0000028
Parent terms: is a protein-RNA complex assembly; part of ribosome assembly; part of ribosomal small subunit biogenesis
